Organism: Homo sapiens
Source: GTRD 20.06 (part 2 of 5)
Method: at least one ChIP-seq meta-cluster of the factor in the promoter, -1000 to +100 bp from the transcription start site

Bound genes, continued:
ANKS3 GNB2 CLASRP ZNFX1 ENSG00000283201 RSPRY1 C19orf48P ZNF516-AS1 ADAMTS19 BCAP31 KCTD5 ENSG00000267228 NRG3 MATCAP2 FTCD PIK3C2B SH3RF2 LINC01979 NUDT16 DNAJB1 CTNNA1 RHCG AL442128.2 SLC4A7 YIPF5
SMARCAD1-DT MMP26 REEP5 PLXDC2 NAMPT GAD3P AC012368.1 PXT1 AL137009.1 MED30 CFAP299 AC113192.1 MIR6853 TCEAL9 ENSG00000258957 KHDC1-AS1 FBXL19-AS1 ACKR1 TRIR FDXACB1 IGSF9B SNORA50C SNHG4 TCF7L2 RPS29P32
ENSG00000283321 TUBB4A FAM110D MAN1B1 TLE2 TFAM SLC33A2 ACSL6 TBCEL DSTYK BBS7 VPS53 GRASLND TSACC PPP2CB MNMIP1 AC124067.1 MFSD1 SLC22A17 UBAC2-AS1 GSK3B TUSC7 MBTPS2 RAB11A SLC26A9
PCDH18 LARP7P1 AFF2 ENSG00000279257 IKZF5 BUD13 ENSG00000232202 DHFR ZFAND2A-DT PRPF31 LOC107984195 PWP1 ENSG00000275198 AC097065.2 EPM2A MYO1D CAPN12 SNRPA1-DT FLVCR2 VAPB LINC01018 OPRK1 RPS24 RNU6-559P FARP2
ATP2A3 FMO1 EID1 RNU6-8 ATP2B1 VAV3 ENSG00000278863 ATP5MC1 COL25A1 LINC01484 ECI2 LINC01270 SECISBP2L GDAP2 DPCD AC051619.6 BASP1-AS1 RINT1 HSP90AB1 SIDT1 ZBTB41 ENSG00000280338 VWA8-AS1 ENSG00000282728 DCXR-DT
PUSL1 AP002768.1 SLC44A1 UHMK1 TRUB2 TRAPPC9 MRPS9-AS1 PLK1 ZDHHC13 PRR5 GORAB-AS1 PPIP5K2 ZNF594 NF1 HDAC4-AS1 TXNRD1 ENSG00000248101 BROX FAN1 PNMA1 RALGAPA1 THAP12 SNORD71 ENSG00000280073 DCHS2
SLC38A6 AC022146.2 HOXA1 TLE5 TP53BP1 ENSG00000272980 EGF ITFG2 AFG2A AMIGO2 ABCB10 BBC3 AC026458.2 ENSG00000232725 ZBTB33 ZNF436 TMC4 GNAT1 AGO4 BAIAP2 ZNF337-AS1 CSMD2 EXOSC5 ENSG00000234688 TRA2B
ELAVL2 MEGF6 MRPL24 ENSG00000280734 PCM1 MCC NOG MAD1L1 PCDHGC3 INHBA-AS1 SCAND3 AL034374.1 ZNF475 EIF4ENIF1 AL645608.1 AC092535.4 ENSG00000278773 ENSG00000273137 ZNF419 HADHB RC3H1 DOT1L MKKS ARPP19 AC068389.2
RPL24 GSTM3 S100Z TRIP6 MTMR9LP RFXANK SLC25A33 OVOL1-AS1 RPSAP31 AKAP6 RAD17 ST8SIA5 DCAF11 LIG3 EHD1 LOC124906209 AC021549.1 ZNF292 AL354892.1 AC241644.3 TEX14 CRTAP ERMP1 PSMB7 RPS3AP10
PARD6B MICU1 ENSG00000237436 USF3 TRIM16 ZNF276 LGALS3 BCS1L BRMS1 MYOM2 CSTF3-DT TMEM237 USO1 DNAJC25 AFMID LOC124902076 RFX2 EIF4EBP1 RTL9 EIF1AX RNF216P1 LMNB2 PYCR3 SLC27A5 BPNT1
TRIM28 RNU6-1039P SLC6A17 USP4 OCEL1 DPY19L1 METTL24 WDR5B-DT QPRT AL513211.1 CHRNB1 ACVRL1 BNIP1 CCDC97 MX2 TRIB3 ANKFN1 LINC02734 C3orf86P CFAP95-DT H2AC15 MORN4 MIR3923 AL049796.1 FNTB
ITPRIP FRMD4A ENSG00000262633 ATP6V1G2 RMDN1 LINC00620 MIR302CHG P2RY6 RBM26 LMF1 MGST1 HADHAP1 RBM12 ERAP1 LUC7L3 SCN8A KIF9 AP001476.2 CFAP74 LINC01587 DDX50 ZNF343 CTPS1 RNU4-18P OGDHL
LINC02328 TRNT1 ZP1 ENSG00000245468 AC006483.2 AMD1 WDR91 MAB21L4 RPL7P30 RCE1 RAB6A HSD17B4 JAKMIP1-DT PACC1 GAPDHP54 SULF1 LINC02331 LOC105369167 FBN3 RAVER2 ZNF234 GAD1 SLC33A1 TESMIN ENSG00000233825
ENSG00000231304 E2F3 WASL HAS3 FKBP6P2 ADAM29 SKIC2 YTHDF2 BTRC DRC11 GPR161 PARAIL HAUS5 TTC13 ENSG00000283251 SPATA41 AL158151.3 KDM2B HNRNPA1L2 RNU2-37P WEE1 ALDOA VPS13A-AS1 FBXO46 JAGN1
ANKRD55 ZNF277 CDC16 NICN1 AC105389.1 ENSG00000280717 ESD IBTK VPS35 CYP51A1-AS1 TAS2R62P ENSG00000232603 NTMT2 TRIM24 PHYKPL ZNF66 PPIE NAA25 ENSG00000228695 MIR3666 MINDY2-DT PRDM16-DT ENSG00000263293 ALKBH5 MOSPD2
SOBP ENSG00000231169 ARL16 ENSG00000186184 ANKRD17 TM2D3 KHK LOC124904542 BORCS7 ENSG00000259251 NUP54 LRRC59 GIGYF2 SNAPIN RTKN MLH1 SCAND3-AS1 MYLK MT1F FAM66C ELFN2 BRINP2 AL352984.1 MAPKAPK3 ENSG00000253429
ENSG00000276229 ISCA1 PPM1H SPMAP2L ARFGAP3 ENSG00000231100 MRPS31 ENSG00000280991 TMEM170B RABEPK PPP1R12A-AS1 PDS5A ENSG00000234773 AP004609.3 ATP6V1H DAAM1 ENSG00000280187 LEO1 MCCC2 MCTS2 PYGL MITD1 SGIP1 TOP2B UBE2U
RPS17P6 TRAJ27 FOLR1 POU2F3 RRAS IWS1 SLC16A3 ENSG00000250692 LSAMP ADAMTS17 LINC01101 LINC01933 LOC124904669 GDF11 SNORD14E SETDB2 MAN1A2 MRPL55 RBM14 GAS2L3 TK1 XRCC6 ENSG00000225386 CFDP1 NACAP5
ZNF439 RAB11B COL22A1 AC087885.1 DUSP8 AC068790.3 ZNF248 PSPH ENSG00000216775 ARL1 TMEM178A SEPTIN9 ENSG00000271474 GLUD1P3 RRP1 MRPS16 ENSG00000258691 CTNNBL1 FADS1 FDXR ENSG00000259910 POC1A MACROD2 DGCR2 PYCR2
TMEM14C TMEM201 PLAA TUBGCP5 ENSG00000280357 TMEM88 RUSC2 LRRC23 TCEA3 MARCHF4 WARS2-AS1 HSPA6 SLITRK5 ENSG00000148362 LINC03065 H1-2 XAB2 HELZ GRM8 CDC5L MRPS22 NOVA1-DT AC124067.4 ARL2BP ENSG00000228958
AL118558.3 RAD21L1 MCFD2 MRPL15 CCDC175 GYS1 BLACAT1 GABARAP MAPRE1 AC000403.1 SLC1A5 KHSRP ENSG00000251249 TCTN1 NEIL1 CDCA8 GPD1L MRPS24 PLIN5 HMX1 SCARNA16 RN7SKP57 ENSG00000120341 ADGRB3 MAB21L2
ENSG00000272815 ZNF724 PRPS1 PBLD ENSG00000267779 LOC101927164 RMI2 AC005332.1 NOP14 MEF2A SEMA3E NUMA1 GORAB ENSG00000269954 RNU6-1108P RNF4 ELOF1 AL353801.1 ENSG00000215440 IKZF3 LOC105377155 NDUFB6 CCNJL GBA1LP ZNF551
ENSG00000247844 TBC1D16 ZMYND11 PHF3 AC005253.1 CER1 LMF2 OSBPL6 RNMT FEZF1-AS1 XRCC5 KIFAP3 BLOC1S2 ENSG00000278893 JARID2 CFAP141 SNRK ZWILCH SYN3 TBX18 COX15 PPP3CB USP38-DT ENSG00000264187 ZMYM3
SLC9A2 ZBED8L IL7 HPCAL1 ENSG00000256164 PICALM P3H2 TTC21B PCNX4-DT ADCK1 SUOX UBE2F-SCLY KCND3 AC090739.1 ARL6IP5 FSBP ZNF251 AC008572.1 SULT1C2 FST WDR46 ACTN1-DT EFNA1 PIM3 TBC1D13
NDUFB4P2 CDC14B ENSG00000239622 BOLL SLMAP AREL1 GRB10 SATB2-AS1 ACIN1 ENSG00000259522 GCK PPP5D1P CSF1 GCDH AHCYL1 COPZ1 PRSS3 RBM47 ATP6V1C1 RACGAP1 AL133387.1 CARD8 PDZD11 RAG1 NRXN3
LYN ENSG00000197445 ENSG00000226419 ELOVL5 GLDN ENSG00000266913 SYNJ1 TRIL COMMD8 NDC80 MYCBP L2HGDH SLC22A4 RANGRF C10orf143 CTH AC004771.3 ETNK2 TGOLN2 STXBP1 RAB11FIP1 RRM1 LINC00113 OTUD6B SNAI1
DNAH2 PIP4P1 SOX30 RNF220 AC012307.1 AC004054.1 H3C8 TSPAN15 APAF1 DSP UBQLN2 SIX5 ATP2C1 SUPT5H ZNF426 ENSG00000280417 HDAC11-AS1 ATP5MGP3 DAPL1 ENSG00000249352 POGZ ENSG00000270299 TRAPPC1 ENSG00000243766 H2AC12
WDR47 SLC35A4 TMEM14B AC009163.7 GABPA ZNF695 SMCO2 GS1-204I12.4 TRDN EN1 MIER2 AC112236.2 CKLF PTPA FCGRT ZEB1 ENSG00000255139 LMO1 MCTS1 CHCHD4 H2AJ PDCD6IPP2 CUL2 STK31 SNORA17B
PLEKHB1 YPEL3 DOCK7-DT MAIP1 ENSG00000145835 AC090630.1 SREK1IP1 CGA ENSG00000258401 AC012358.3 TARID VGLL2 OR8D1 EIF5B PDK3 CSRP2 TMEM258 HAPLN1 ZDHHC6 NAF1 ANKRD17-DT SIAH1 ENSG00000213594 NOBOX KLHDC8A
MIR4515 MFAP4 GPA33 ZNF432 LRRC36 PDE1B ENSG00000246100 ALDH7A1 RWDD3-DT TWF2-DT RGMB-AS1 SIGMAR1 CCT8 DEPDC4 ENSG00000280530 ENSG00000225806 AC007250.1 SAP130 ENSG00000278985 SERP1 GIRGL MTERF3 PLAC8 SYNM KIF13B
ELSPBP1 ZMYM1 NFKBIE CLUH XPOT FUS CHD4 TAFA4 DTNA TMEM131L ANKDD1A RPL7 EPB41L4B PITX3 ST6GALNAC6 TICAM2 LOC101059974 RPS27A POPDC3 PER3 CLP1 HCG25 MERTK SCN5A CKMT2-AS1
CENPBD1P ACTA2 PABPN1 CCDC191 ENSG00000262801 SNURF ZSCAN26 MRPL22 METTL26 SOD1 SVIP ERG ANKRD37 EEF1G KIF16B NBPF1 PPWD1 RPL27 AC005342.1 LNX1 AKAP8L BCL2L2-PABPN1 TRIM5 ANKRD36C DENND5B-AS1
AC007785.1 YAP1 PRMT7 CDC27 POU6F2 ZNF850 MGME1 SESTD1 GOLGA8B ENSG00000273049 AC022150.2 KAT5 AP1AR UBXN10 GOLPH3L RRM2B UTRN ATP7A IL1RAP ISX IKBKB-DT LINC02473 SKP2 TBC1D10A VPS35L
COPS5 YTHDC2 TMEM128 ARHGAP5 ENSG00000105793 COX7B PSMA3-AS1 AC100778.3 OIP5 CDK5RAP3 TPM3 ENSG00000276116 MTBP GLMN IFT56 RNASEH2B ABCA10 MRPS12 TMEM223 STARD13-AS FBXO7 PADI4 FAM220A MT-RNR1 ITM2A
MEIS1-AS2 NRP1 SLC25A21-AS1 MAP3K14 ZW10 CCND3 ENSG00000253379 AC006116.9 PMF1-BGLAP ENSG00000244153 ZFAND2B ZNF740 GAS2L1 ALKBH1 ENSG00000224758 KIF6 ENSG00000279329 KRTAP5-AS1 ENSG00000280354 MAN2B2 ENSG00000280544 PCNP HDAC5 D2HGDH BAHD1
SPART SMAD2 ENSG00000237206 PLBD2 ATG4B ENSG00000251437 ZIC1 ZNF93 SMCHD1 NOP58 ENSG00000267166 CDK15 SLC12A5 ENSG00000250299 KLRK1-AS1 WFDC2 TOP3B UHRF1 PPP2R3C ENSG00000224441 RN7SKP199 BAIAP2L1 NIPA2 ACAT2 CD2AP
IPO9-AS1 FAAP20 MGAT4EP CIAO1 SYCE3 B3GALT2 ST13 OR10J9P AFP GDF6 LINC02971 MCM9 H2BC9 RN7SL754P ATP5PB ASXL3 ENSG00000273345 SMURF2 ACADS ZNF382 ZKSCAN3 LOC105370921 GKAP1 NPR2 ALOX12B
LINC00881 GCC2 LMNB1 SLC46A3 ITGB4 PREP ENSG00000273269 FGFR4 FRG1 TAF10 SMAD7 HIRA SHMT1 ADGRG7 AL122125.1 ENSG00000269253 SURF4 HAPLN3 TCEANC2 TMED10 ZNF830 REV1 UNC5D SLC9D1 XKR7
URGCP ENSG00000187762 PIGQ AC022001.2 MIR567 ENSG00000279369 GNG2 RPS2P37 GALNT11 MED18 CNGA4 AL162595.2 RPSA SLC35H1 PLPP1 MIR4510 SIRT2 ENSG00000267173 TET1 ENSG00000240774 BBS2 SPAG5 SULT1D1P2 SRRM5 ENSG00000261420
TAF8 RUNDC3B GOLPH3 ZNF25 SEC22C MELTF-AS1 CMAHP EIF3H TMA7B B3GNT5 POLR3B LONP1 ENSG00000246263 NRBF2 MTA2 ENSG00000219806 NBAS PBX1-AS1 ABHD18 DHDH GFI1B MMADHC FOXS1 HAUS1 RAD51C
LINC00467 MTRES1 ARPC3 SNORA24 ENSG00000234460 MIR6781 BICD1 ENSG00000258704 BRCA1 RNU6-821P ENSG00000246095 MED25 AC009495.3 SLC14A1 NDUFA2 ALPK2-AS1 ST3GAL5 ENSG00000250348 TMEM63B RTKN2 AC073325.1 CNOT1 DDX56 DRG1 ENSG00000279065
ZNF549 TSPAN11 MEIS3P2 C1orf174 AC125603.3 TRMT61B SEMA4A AL158055.1 EGFR TAF6L ARID5A CDK14 RPF2 ENSG00000215838 TNIP1 LINC03126 RAVER1 SPRR3 HSPA13 RN7SL487P MOCS3 TIMM10 ZMYND19 MON1A POLR1H
MAPKAPK2 SLC22A2 ART2BP POLR3K ZBTB35 ENSG00000244239 PPM1B NCAM1 AP001412.1 AC016831.1 ZNF826P ENSG00000238085 NRAV CCDC15 AGXT2 LHFPL5 CERS6 HSD17B1 ANKRD26 IGSF3 MMAB NPAS3 RAB21 KCNH2 PTH2R
COASY RFX4 UGDH VAMP5 ENSG00000274269 PURB ENSG00000258935 TRMT112 AL355306.2 AGBL5 SLC39A13 NDUFB11 ENSG00000271180 TNIK ZMAT4 ENSG00000280265 ING5 ENSG00000214265 BAG2 PDZRN3-AS1 MAP4K1-AS1 ZSWIM5 AL603839.1 SPRY2 LOC105377862
VAT1L SNX15 RNU6-1309P EIF5A SLC17A5 SLC41A1 RILP POLG RN7SL784P AC012574.1 PPP1R15B CNN3 CCDC102A MUC1 ANKS4B LSS RAI14 AC087623.2 DYNC2I2 SNHG20 TEX46 GRIA2 KIAA0319 TMEM231 SGK1
SEMA3D KIAA0513 CBX8 CDC20B RASSF1 GPRC5C ENSG00000252804 CAPN7 TPBG MIR7-3HG AHR VPS4B ENSG00000283663 ENSG00000234967 CHDH MIOS SATB2 BLOC1S3 METAP1D PTK2B ENSG00000225173 SPTBN2 HRAS EIF4E3 ENSG00000237831
IKZF1 AP4M1 ASPHD1 AAMDC CEP89 DBIL5P TMEM183BP RPL30 KLHDC7A AC012313.9 AC073052.2 SLC50A1 PPP1R1B CC2D1A CTDNEP1 ELAPOR2 MIR210 HIC1 PCP4 MIR4435-2HG C22orf46P AK6 ENSG00000227028 CYREN ENSG00000277502
AP001107.3 AC093620.1 ANKRD54 LINC01231 TCTN3 ZBED11 NEBL NKD1 LIPG AL158847.1 ZNF219 C22orf39 SNX6 AL596442.2 HHIP LRRK2 AC010976.1 SOX9 TRMT6 SNHG25 GLDC CEP97 LARP7 ENSG00000264920 MAPT
OLIG1 PLAUR SH2D7 GRPR PRORP SNX12 CRPPA-AS1 DNAH7 NFATC2 MARCHF7 LOC124902280 HTR5A ENSG00000278901 RNY4P24 ENSG00000224666 LACC1 PREX2 BNIP3P18 CCL11 LENG8-AS1 PORCN INSYN1 AC015967.1 RSAD2 DPM3
CSRP1 LOC124900476 RNFT1-DT MICOS10 ARL15 ZNF639 THSD4 UFD1 TFAP4 OSR1 LINC00570 ORC6 AC142472.1 GLYATL1-AS1 UBB FOXP2 ENSG00000277553 LOC93429 PHETA1 EMP1 LINC02841 DLX1 VPS18 FRMPD2 AC016027.1
CREBRF RAB35-AS1 TSHZ1 RPL37 CSGALNACT1 KCNK5 SUSD1 LMNTD2 SCARNA11 AC027307.1 CBX6 ENSG00000230310 NUMBL AC097372.1 RAB4B SLC25A20 PPBPP2 TAF11 ZNF821 EPB41 DNAH9 MIR4665 SNORA73A SPINK1 ZNF287
ABR RPS13 MRPL39 SLC25A46 SLC7A14 CFAP144 FIZ1 LIX1L-AS1 LEAP2 DNAH11 TAGLN NRIP1 LOC105371079 MMEL1 ITGB3BP FXN HECTD2 ENSG00000260443 NAALADL2 HDGFL3 EEA1 DDX19A PRTG GTF3C1 MIR1289-1
ENSG00000253133 DBI DIAPH2 SMU1 IRX6 ENSG00000273654 STON1-GTF2A1L AP2A2 AC007100.1 CLDN16 TRAPPC4 AL139130.1 RN7SKP81 ITGA11 RNF14 ZNF709 AL121929.1 BISPR CLDN1 KLK11 ENSG00000246560 ZNF433-AS1 LINC02243 CHCHD4P5 KCNB1
PITPNA-AS1 PERP C8orf34-AS1 NIM1K LINC02884 RHOBTB2-AS1 HSPA1B ENSG00000282933 ZNF345 OAZ1 H2BC10 SGMS1 ZNF474 AL512347.1 H3-3B ENSG00000279407 MTREX ENSG00000235790 PDE9A ENSG00000237609 NDUFS7 RPS11 ENSG00000233797 CEP162 KEAP1
RCOR3 ELL PLAAT5 HECW1 HMOX1 TTC6 TNFAIP3 RAB4A-AS1 LINC01776 ENSG00000272146 MAPK9-DT MIR4999 FAM222A ZFP37 RAD52 CNTN6 ZNF142 POLG-DT RBAK GTPBP3 TUBA1B RABAC1 ARRB1 AC027779.1 ENSG00000140650
MRPL49 MIR629 ADCY9 KDM4D SSR4 LRRC63 CDC23 LYSMD4 CABP1 MIR7-3 MIR4263 PAQR9-AS1 LOC124900277 UBOX5 CILK1 ZNF767P CAMSAP3 E2F8 KNTC1 KATNIP RGS4 ENSG00000227702 SUPT6H TSSC4 ENSG00000242797
EPHA5 IFI16 PTPN23 ADGRG1 ZDHHC14 LMNTD1 TRGJP2 RN7SL1 GPSM3 EPHX3 CDC42EP4 LOC100421622 UGT2B28 MAML2 AL590705.1 ZNF706 AP000721.2 NPLOC4 PHF5A SART1 BCAS1 PSAT1 OSBP2 CHM CCDC174
AOX1 ENSG00000228624 FGF20 NTMT1 ENSG00000260992 CCDC144NL SUN2 VEGFA BRINP1 CCR5 ENSG00000256650 MIR6718 NAA15 ELAC1 PDGFRA H4C3 ENSG00000262408 LRRC37A3 ENSG00000181222 PEX5L UQCRB-AS1 COA6 BSN-DT GLA RN7SKP92
AL049780.1 EPCAM COQ5 NADSYN1 HTR1B NMT1 ZNF580 OLFM2 ZNF865 LINC00689 PALMD ZCCHC9 UHRF2 EPHA7 MTRF1L ERCC5 BICD1-AS1 AKAP17A SLC25A32 ABCG2 MCM3AP PPM1K PKIB MIR618 MIR6772
SPECC1 ENSG00000239881 ENSG00000266486 NTNG2 EFNA5 KDM7A-DT FAM133B VPS45 SNAPC4 NPTX1 SLC25A29 ARL9 FKRP BCL6B NDUFAF5 CLDND1 CLCN3 LINC02338 ISY1 AL391422.2 RNA5SP382 NPSR1-AS1 RIC3-DT TRIM69 FUBP3
TBL2 ENSG00000258175 WASHC3 ABCA13 METRN MAP3K12 NLK TDRD3 ETFRF1 FAM174C SNRPA CRMP1 ENSG00000255418 PPP2CA KCTD9 ZNF519 PELO-AS1 ESCO1 ENSG00000213888 RPL23 RAPH1 LOC124900198 H2BC4 ID1 LANCL1
MEGF9 COQ4 MAFG PBDC1 VWDE TMEM109-DT FAM151B ENSG00000259669 ENSG00000267278 AC015908.3 ZNF132 DAPK2 RILPL1 FMO2 BFAR NKX2-2 AC015849.2 MIA2 MAGI2 ATN1 OGG1 HABP4 PRKAG2 STK32B HLTF
TSPAN7 ZNF493 STXBP5L BCAP29 ENSG00000259609 NOL3 LDOC1 RBM39 ZNF91 LSG1 SMIM14-DT HOXC-AS1 P4HA1 CDH24 NAA30 HS3ST2 MAX B4GALT4 AP003031.1 CCNB1 ENSG00000271707 ANPEP LRRC61 ENSG00000231613 VPS25
DYNLT5 REXO1 CATSPERG PPAN-P2RY11 PRR4 MIR4505 SPA17 EP400 AC127002.2 ENSG00000237854 LOC124904048 SPDYA SELP USP24 CCDC184 TTC9 CDH15 DDIAS SYNE4 ENSG00000234207 LINC00472 GSTCD PES1 PPP1CC ENOX2
LOC124904963 AC009152.1 GHET1 ETFDH FGFRL1 ENSG00000258728 BCL7B SLC2A1 NFATC4 ULBP2 CCNO MZF1 ADAR ATF4 ENSG00000259404 LMBR1L ENSG00000240050 CENPA VIL1 SNCG ALX1 ENSG00000177337 THUMPD3 LSM5 TMBIM1
HES6 ENSG00000228393 SLC9A9 JMJD1C-AS1 ENSG00000255121 FLAD1 SEZ6 AC004233.3 AC008686.1 SLC25A17 TBC1D32 LINC00867 ENSG00000231294 SPRTN PTCD3 FGF14 SLC67A1 ENSG00000274605 ENSG00000230500 ENSG00000225701 ZNF702P ILF3 MIR1206 EXTL2 ASPSCR1
PPP2R3B CHGB ENSG00000248780 MIR548AW SELENOV HOXD11 TMEM63C RPS15A YPEL2 DPH6 PIK3CA PSMD6 ENSG00000254979 PARD6G MIR7845 ENSG00000257818 LINC02251 ENSG00000120709 PMS2 RC3H2 ZFP28-DT C1orf220 CDKN1B MIA ME3
ISCA2 ZNF566-AS1 RPL7AP29 MLXIPL ACSL3 ERLIN1 PTPN13 USP49 LINC02609 MCOLN2 MINCR GFOD1 CCT6P1 PLEKHM1 GINS1 DALRD3 BNC2-AS1 AL138762.1 DENND6A-DT SAMD9L BCO2 HAUS8 AC099499.1 AL353771.1 EXTL3
CEP43 PDZD2 ANLN ONECUT2 GNPTG CRYGD GRHL2 ENSG00000255085 NELL1-AS1 HNF1A SSB NAT1 PIK3R1 NSF DHRS4L1 GGPS1 RNF44 ENSG00000257303 TAF7 DEDD2 SRSF8 NMRAL1 ADAMTS5 ANXA2 UBTF
SERPINF2 ZNF384 LINC02593 ANKRD11-AS2 Z99572.1 TMEM115 LINC02253 AC093277.1 LINC02891 ENSG00000271631 CD163L1 ENSG00000267261 MOB3B TRNAU1AP CYP3A5 USHBP1 AL449043.1 ENSG00000276058 CLTCL1 PCBP4 PAXBP1-AS1 TSG101 ASH1L DNAJC17 CASP7
DCUN1D3 EFNB3 ENSG00000260669 AHCY HMGA1 PKD2L2 ZMYM4 RUSF1-DT PCSK5 ENSG00000274321 PTPN12 VWCE RNU6-178P ZNF217 ENSG00000260450 CBLL1-AS1 CDC26 RPUSD3 ENSG00000258539 PKNOX1 TRAJ21 NDUFS2 UBE3A METTL2A HCN1
ENSG00000204787 PRKD2 AL135924.2 GLYATL1 MTHFR AC068389.1 NRN1 AL137078.2 ABCB8 AC079328.2 C6 ZNF25-DT FAM174A ATP13A1 BCAT1 LGI2 NEUROG1 RBM33-DT ZNF438 HYOU1 MYBPC1 ENSG00000230121 CAPG ZFP36 RPL7AP15
DROSHA BAG6 NDP GK5 AC073316.1 MED11 TADA2A ENSG00000279591 PRKD1 CCDC38 TMEM65 ERLN POU2AF3 ABCA2 ENSG00000230647 TNRC6C-AS1 FCRL1 EVC CCDC80 LRRC41 KLHL22 IL5RA ENSG00000233578 BTG2-DT ENSG00000282278
ZC4H2 NLRP14 ENSG00000224277 ENSG00000237701 PSRC1 LOH12CR2 PDE7A ANK2 MBD3 THAP8 TMEM176A ZFAND6 MED6 KBTBD11 LCP1 SOX12 ENSG00000271002 LINC01551 RBM22 SALL2 LNCPOIR GSDME RUSC1 CDCA4 MRPL11
TANK AC007333.1 TROAP ENSG00000267001 ENSG00000267120 HACD1 CTSH ST6GALNAC2 ENSG00000233891 LY75-CD302 KARS1 ENSG00000274396 GRK2 AKTIP SSX2IP ENSG00000249112 ZNF550 ENSG00000260493 PLXNB3 ACADSB MIR325HG ENSG00000236200 ENSG00000180071 GAP43 MTF2
AC007601.2 SNORA48 AL138895.1 GPR176 PASK DNAJC28 CES1 FASTK DDX51 MVK PRKCQ-AS1 ENSG00000255182 UBXN7 BORA AC022201.2 ZIK1 SPIN4 ME2 WDR24 CBLC LINC02983 SMPD1 ADAMTS3 THAP10 PIKFYVE
ENSG00000278952 ENSG00000234062 OVOL2 TTI2 YOD1 UTP6 ANKS1A TSSK6 SAMD13 SNX3 CBR4 SIRT6 ENSG00000253535 AP5M1 LYSMD1 FAM111A-DT ENSG00000231881 ENSG00000258465 ZNF230-DT ENSG00000268975 ZNF181 ZNF490 ENSG00000250061 SSBP4 TRGV8
AC009961.1 TP63 ENSG00000215878 NIPSNAP2 ENSG00000248238 BCL2L2 TK2 MAP4K2 GLUL AC007349.2 ENSG00000277986 MLXIP PIH1D1 LIX1 LOC646012 RBM17 CTDSPL2 MAP2 PHKA2 ENSG00000267662 MAP2K5-DT SEC24C ZNF664 ENSG00000282381 ZNF385B
EMC1 CSRNP3 PKNOX2-DT ARMC10 ENSG00000226819 ENSG00000271576 NXPH3 TAGLN2 INPPL1 ASXL2 ENSG00000174840 RERE CCDC150 MARF1 CAT NIPAL1 ENSG00000182621 MTMR11 LOC124900217 POU3F4 ZNF76 GSK3B-DT MRPL51 ESRRA ENSG00000243276
STARD4-AS1 CABCOCO1 ELOVL4 ISLR AC145285.6 USP5 TSHZ3 ADD3 AC079766.1 ISYNA1 COL13A1 ZBTB18 GATA2 ENSG00000268061 YPEL4 APBB2 SRSF10 ENSG00000272645 ZFP69B TRAF3 RPS15AP29 ENSG00000250910 ARGLU1 VWA8 MBTPS1
MIR5694 RNU6-1147P TRAF6 MAP4K5 AK1 CSDC2 EPHA1 CYP2S1 LGALS9 ENSG00000259064 LOC124904808 IL20RA SNRNP70 CREB5 ZNF875 SLCO5A1 AC013724.1 AC055811.3 ADCY3 CFAP73 SPACA6 BBS9 C8A UBP1 ENSG00000261348
ENSG00000279598 DNAJB9 NACC1 AHCTF1 BCL10 AC005837.4 RSAD1 SP1 SOWAHB GAL3ST4 RPLP1P10 NPY2R AMPD3 SLC17A7 AL606537.1 AC110769.1 PPCDC HYAL3 PSMD1 AKR7A2 ZNF680 WDFY3-AS2 ANTKMT ENSG00000253553 DDB1
LY6G5C TLE1-DT TBC1D2B LINC03051 ZFYVE9 AC009061.1 ENSG00000260870 ZSCAN25 GRB14 MT-TG UQCRC1 ZNF426-DT TUBBP6 LINC03007 TSFM IRS1 LINC01970 USP43 DDX10 LINC03111 AL392089.1 AKAP12 ENSG00000255663 DPY19L4 EPHB4
ZNF329 TARBP2 LINC02028 PIDD1 FKBP1B ENSG00000230866 ENSG00000219993 ZNF283 ENSG00000251569 ESS2 TLR10 MOGAT1 RPL35A USP2 TENM3 LOC124906148 AP001372.1 LINC03041 LOC101928893 PKN3 MSANTD4 FZD5 GGCT ATP5PF PAN2
SCARB2 KDM1A CALML4 POLR2B CYFIP1 AC122688.2 CCDC9 MBNL1-AS1 DNAJA1 MSC NLRP1 GABBR1 MIR5087 PRKDC FIGNL2-DT SLC10A4 MAOA AC090970.2 TBC1D12 GPT2 FMNL2 ZFP64 NACA4P METTL5 ACKR3
MICB LIN37 SF3A2 PHF8 PPARG PCDH10-DT AC117394.2 PMF1 SETD3 CAPN14 SCAMP1-AS1 MOB4 CMTR1 CDC42EP1 ZNF692 LINC02981 LOC124900257 CYTH2 GFUS TSGA10 MAP1LC3B2 CCDC28A HSPA5 TXN2 ICA1L
CCDC169-SOHLH2 HDAC6 MIR4492 MBD6 ENTPD4 CYRIB HES5 Z93930.3 EHMT1 CDKN2B PDE4DIPP6 ENSG00000232947 AASDHPPT LOC122526780 PIGH E2F5 ENSG00000279865 SHF ENSG00000234494 AC084809.1 THY1 COPE KCNN2 SRP68 SPIN2A
LINC01038 AC147067.1 WTAP RUSF1 KCTD20 MIR193BHG GTF2H4 AL161457.1 EBF1 AC104984.1 MSMP ATP6V1D PCDHAC2 ITPR3 ZNF10 ARHGAP31-AS1 CXCL3 SKIDA1 MIR9-3HG REPIN1 ZNF627 AC124861.1 ZNF488 RBM5 SERPINB6
AURKA RHBDD1 KCND2 KCNA3 ENSG00000239523 SLC45A4 PTPRF CBLL1 ZNF713 TEF CALCOCO1 GNA11 ACACB SKA1 PDGFA AL360012.1 MIR4733 XIST CELSR3 GALNT4 ATPAF1 TEFM MYCNOS INSM1 MIR4300HG
SPAG17 WDR5 RPS21 ATP12A CCDC13 LINC02381 CREM KGD4 ANKRD23 LINC02014 WDR48 OR5BR1P PIGL ENSG00000279584 SERGEF STX5 LINC02583 DNMBP AKIRIN1 ENSG00000278013 RUFY1 AC068205.1 DNASE1 MIR22HG GRIFIN
PDGFA-DT ENSG00000231034 RNU2-63P LOC124904917 AC025262.1 ZNF441 BTN3A2 IPO9 ENSG00000264029 GOLT1A KCTD18 ENSG00000260170 FRS2 AC021016.3 CAND1 PDK4 JPX NCKIPSD GRHL1 SMC1B ELOBP3 PRKCI THBS3-AS1 ENSG00000231424 DMRT2
NFASC ENSG00000279348 ENSG00000253683 NOSIP CENPC ENSG00000268107 CHP1 ENSG00000261431 SNHG26 SMLR1 NR2F6 SPX ENSG00000228274 KTN1 TELO2 SATB1 ENSG00000272277 BORCS8 TSC22D3 RUVBL1 SVOP PRKCH OR7E2P AGBL1 ARID4A
HK2-DT ENSG00000278918 TMEM147 NKAIN1 ATP5F1B ENSG00000259380 EML2 UNC13A RNA5SP393 RRP36 MST1L PCBP3 CSNK1G1 M6PR VSNL1 RAB43 ENSG00000254286 SLC71A2 SMTNL2 H4C16 GOT1 SRP14-DT AC074050.2 MAP2K3 LENG8
ENSG00000237655 ENSG00000254762 GNPAT YWHAE NUP58 SMIM14 LAP3 ENSG00000176700 HS6ST1 TMEM129 JRKL SSPN-AS1 USP25 MAP3K13 CREBL2 TXLNA TRIM31-AS1 COX6A1 FOXQ1 ENSG00000223725 GVQW3 AGTPBP1 GATB MPZL3 ENSG00000228056
ADH1C AL645608.2 AC012508.1 LINC02537 SLC6A4 ROR2 ALK FAM227A ZNF564 UGT2A3 PI4K2B SNAP47 ENSA ZNF213 AC005586.2 VAV2 NAP1L3 ANKEF1 RNU1-5P ENTPD5 SLCO5A1-AS1 LRP8 ARPC4 LINC02055 ZNF423
LOC101927131 ENSG00000203546 ENSG00000259425 NCAPG2 PRORSD1P ZNRF2 EPS8L1 LNCMB1 PSPC1 CAMSAP1 CDH13 ENSG00000214145 SLC6A9 ABCB9 AHSA1 WDR19 H2AC17 MINDY4B AVPI1 LINC01586 MIR4673 PKM PRMT2IP RUMY2 SNORA21
CLYBL-AS1 IDUA CDC25C H2BC27P RN7SL630P SNORD43 C12orf75 CLDN7 BEND6 ENSG00000233108 PSMG2 AGRN NONO PLEKHF1 SALL4 ARHGEF1 PGAM1P5 DCUN1D4 RPL38 BTG4 ZNF26 AC004832.4 KLHL5 FANCL ZBTB5
RCC1 MIR3147 ZNF496 MAP4K3-DT ACP6 RRP15 AC107373.2 LOC124904880 PHB2 VPS26B KHDRBS1 ENSG00000237882 CTXN3 ENSG00000244490 ISL1-DT CTB-30L5.1 CBR3-AS1 MRPS31P5 SEMA4B EFR3A TSPYL4 AC084018.1 IRGQ BLOC1S4 PRSS3P1
KCNJ16 ASCC3 NIPSNAP3A FENDRR PCNA HIST1H3B RNU6-992P MMP16 LINC01844 C3orf38 TBCK ZNF829 MUC15 EPS15 SLC30A6 MAP4 AC023300.1 MPI AL050343.2 RABGGTB GIPC1 MADD-AS1 BTNL8 HMGN3 CCDC159
MXI1 ENSG00000280093 ENSG00000232046 ENSG00000246889 ZNF658 ECHDC1 RNU6-435P AC000372.1 RAP2A ENSG00000258311 INF2 PDE8A ZNF778-DT AL596094.1 AL137060.3 RNF32-DT TAF15 CEP131 MRPS17 ENSG00000261487 CNOT6L ZNF611 AL049794.2 EARS2 ENSG00000269026
GPR107 INSC SLX9 ZNF189 POMGNT1 C2CD4A PLXDC1 HDAC8 SHISAL2A DCLK2 CDHR3 BATF PSMA2 ARHGEF26-AS1 FAF2 ADH1B HSP90B1 ERI1 DHCR7 RNU6-1031P ENSG00000283390 IQCC CPLANE1 MBNL1 MAPRE2
EEF1A1P23 AC114928.1 KLHL18 CDC42SE1 LOC646548 ENSG00000226445 DLGAP5 ETFA SHOX2 BOD1L1 IRF4 NUP35 PDIA4 Metazoa_SRP CATIP TREML1 RCCD1 RAB20 COX8A OTUD4 HIVEP2 ENSG00000213999 DENR TUBA4A PALM2
LRRC4 LINC02756 CTBP1 SH3BGRL AC106874.1 ZNF514 NR4A1 AC239727.1 DRAP1 MSANTD2 USF2 PSMB5 ZNF202 TENT5C TRNP1 MTNR1A STX1B PPP1R14B MAPKAPK5-AS1 FBXL3 COX20 PRR16 ENSG00000144785 XRCC3 WDR43
GBA2 MIGA1 FGF13 GPANK1 ERCC2 SH3GL1 GLUD2 GOLGA4 C1QL1 OTULIN-DT ENSG00000270982 ENSG00000260213 PDXK PRPF3 DPP8 PROX1-AS1 MYD88 TANGO2 MIR4520-2 STRA8 AC100791.1 PSMC6 PIGC LOC124906892 ENSG00000144455
RPL7L1P12 DZIP3 AFG3L2 AC008663.3 CDK9 PAPPA C19orf44 ENSG00000280351 AL583859.1 EPHB3 AC116351.2 PSMG1 ENSG00000253917 AC139530.1 LRRC31 MIR3678 CHMP3 FANCM ENSG00000280426 ENSG00000279539 ZNF649-AS1 ENSG00000223874 SNHG1 SETBP1 VIM2P
ENSG00000240790 CALCRL HEPACAM2 SMIM10L2A PIK3R5-DT PHF21A ZNF736 B3GALT6 IL6ST ZFP36L1 ZNF175 B3GNT8 H2BC26 SLC4A2 BX284668.6 PLEKHA6 SASH1 MTMR7 UBA6 IFRD2 ENSG00000230710 ENSG00000206828 ENSG00000229921 HSPA5-DT ANKIB1
CENPL R3HCC1L WDR70 ZNF566 TUBB8P6 ENSG00000260156 FAUP4 ARIH2 PDE7B-AS1 NAA16 ENSG00000227398 ZNF385A KIAA0753 SF3B3 AF067845.5 TF AL139099.4 DYNLT2 PHLPP1 TENT4A RPS7P1 TSPAN14 SIDT2 PPP1R10 UNC50
TBX15 CYP3A43 ENSG00000254454 BACE1 SNTB1 GFAP RN7SKP129 ENSG00000244036 HMGB3P22 ENSG00000279885 LIMA1 LOC124900193 LHFPL2 RBMS3-AS3 DHCR7-DT ENSG00000259196 PELP1 COX6B1 PRRC2B CCT2 RAB32 RABGAP1L-AS1 ZKSCAN1 U2AF2 GCLC
SIRPD ENSG00000211678 AFF4-DT AC079298.1 NR3C2 CHST6 SCML1 PRDX3 PHF19 QTMAN HOXC9 LINC00365 CNOT9 ITPKB KNSTRN WHAMM WDR53 CCDC14 EDC3 PRUNE1 SIRT3 NLE1 KCNH6 GPATCH3 RNA5SP486
ACAN STAU2 SIPA1L2 PGK1 ENSG00000249599 PENK-AS1 ELOVL7 HSPBP1 TSLIG3B ENSG00000272195 DANT2 GALNT3 AP003068.3 PCYOX1L MRS2 AL596244.1 PSMA5 CDK5 FBH1 ZYX COL23A1 SYAP1 C9orf40 Y_RNA GOLGA7
RGP1 ENSG00000218483 LOC105370024 PDE3B ECE1 MIR5689HG MIR6068 LINC00642 ETV4 DEAF1 ENSG00000223401 SHD SPRY4 HINFP UBR1 SEC11C HOMEZ ZKSCAN4 TP53INP2 COPS2 AL121885.3 ENSG00000259720 ALG5 RNFT2 TMUB2
FOXA3 ZSCAN23 AC100847.1 XKR5 PIGT NOP53 ENSG00000258990 ENSG00000256030 ZNF366 ENSG00000133808 LMO3 ELAVL4 TXNDC16 C4orf33 NPFFR2 ENSG00000276514 AKAIN1 MYB MRPL27 POU3F2 ZCWPW1 ANAPC10 RBIS RACK1P3 LIPT1
VPS13A LARP1 SMIM2-AS1 ENSG00000277108 ABALON SLC25A13 SNRPF RTTN PSCA IDH2 ENSG00000236437 ENSG00000279693 TCL1B RPGRIP1 IRF1 TRDN-AS1 AL365181.3 OCRL ASAH1 FABP5 TSKU-AS1 NSFL1C RETREG1 ZNF598 GABRB1
LRP2BP SQLE-DT USH1G CD81-AS1 CUL4A FAM86B1 XRN1 RND1 CYP7A1 ST18 RHOXF1P1 CHKB-CPT1B STAU2-AS1 SETD2 AC099343.2 JAKMIP1 NABP1 SAMD3 PHLDA1 TMEM62 PPP1R7 ZNF799 FMO6P GOLGA8A ZNF19
RNF111 PCDH9 CARMIL1 LPCAT4 LOC101927687 MT-TP ENSG00000267581 MMUT ENSG00000279161 AL034428.1 DDAH2 SLCO3A1 IDI1 CYB561 MYLIP LEPR PRKCE RIMS1 RN7SL525P ZFX-AS1 ROCK2 CCAR1 UFD1-AS1 OGFOD1 PARP12
NEMP2 AC090948.1 ALOXE3 CBL ENC1 STARD6 ZNF470 SCGB3A1 TM2D2 SPICE1 AL138831.1 HOXA11 MYH9-DT POLR1G ENSG00000100101 ENSG00000272459 ENSG00000267751 TBC1D5 MARCHF5 CGN TIMM10B H2AC21 HSCB PDGFB HSD17B6
ENSG00000231441 HNRNPAB F11 GABRA3 ENSG00000279422 AC110769.2 XRCC1 ISOC1 BRD3 LINC01679 TXNDC12 POLR3E ENSG00000233367 RPLP0P12 LENEP ENSG00000227671 AL121890.5 SLC38A11 GINS3 SFMBT1 USP54 CDC42EP2 EXOSC4 ZNF738 RN7SL709P
SCN4A DARS2 SNHG11 ZNF92 CCDC88B MCM10 SZRD1 PHKG2 ACVR1B MRPL50 ENSG00000203497 ZNF596 CADM2 FAM217B RELCH AD000671.3 ZNF225 MEF2C-AS1 PSMB6 DENND4A TOPBP1 CFAP96 ESRRB AL161938.1 SPTLC2
ARNT2-DT LOC102723536 WBP4 PRDM10 DHRS12 BHLHE22-AS1 PPP2R1A STK40 RALGAPB EPHB2 SH3TC2 CAMK2N1 TSTD2 TARS1 PCGF2 APPL2 COX6CP7 HIGD1AP8 AL353708.3 NOC3L COQ8A AC009133.4 RSRC2 COX10 CMC2
EDAR TMEM107 MKRN2 LOC124902723 IRF2BP2 HMCN2 RAB1A MYRFL EHBP1L1 ENSG00000225446 ENSG00000263300 AC067969.2 MAP3K5 ENSG00000229345 RNF19A TSEN2 BMPER TMEM131 ENSG00000250634 CRHR2 MLLT10 CAPN13 CTNND1 UBFD1 RBM4B
STK25 ZNF394 SND1 KIF2A CCDC91 KLHL8 CRB2 MTO1 ROBO1 KIAA1671 LOC124900435 ENSG00000260057 LOC400627 PAPOLA RPL29 SNX22 APP JARID2-AS1 FBXO38 LINC02325 ESRP1 DNAJB6 ENSG00000259591 LOC100287290 SRRM2
UBR4 LOC100128770 LLGL1 FAM162A ANGPT1 ENSG00000280225 ZWINT MRPS18A AQP5 TMPRSS3 ENSG00000164393 CD247 WFDC3 AK9 RNU6-194P USP44 LOC101927948 UBE2I RNF130 POMGNT2 ARRDC2 ZNF614 MHENCR ZNF521 NR3C1
CHD1 AC053503.5 RBFA ENSG00000280440 LGR4 ZBTB10 GRID2 AL353746.1 BRIX1 CEP68 ENSG00000256377 B4GAT1 MYO15B C1QTNF6 OGFRL1 AC005523.1 ZNF765 PCED1B-AS1 ENSG00000271616 PLCL1 TRIM26 MSRA TM4SF20 STKLD1 SLC35F5
LINC03100 NAAA HAT1 ENSG00000256155 AC009159.2 RAB33B-AS1 GIPR ENSG00000257912 ENSG00000158169 PWWP2A TEKT5 ENSG00000265342 CKAP4 TESK2 LOC105371240 PIK3CA-DT CHMP6 HEBP1 SPARC ZNF804A DDRGK1 IRF9 HLCS SIRT7 ENSG00000254333
GDI2 EPSTI1 PRICKLE1 ABHD14A CALCA ASB11 LINC01607 ZNF775-AS1 ENSG00000253720 FITM1 CFAP298-TCP10L BPIFA4P RPL5 ZC3H4 NEDD1 ENSG00000277602 AC020656.2 ABCC4 PRICKLE4 CPT1A URI1 RNU6-144P ENSG00000234350 NRG1-IT3 C9orf85
MIR5681A SACK1B SPEG TTC28-AS1 BCL2L15 AC099524.1 TTC41P TRPM3 UTP15 FBXL2 IGDCC3 SSPN HOMER1 RUVBL1-AS1 PTRH2 ARAP2-AS1 DNAH12 GASK1B H2AZ1 BOD1 RGS10 LAMTOR2 TANC1 LMX1B RPF1
ACY1 UPF1 LINC01144 WHRN NDNF COL1A1 SUGT1-DT TPPP3 ENSG00000273217 AC104985.2 KIF1A PABIR2 FNDC1 CALCB MTARC2 ACAA2 RN7SL108P TNNI3 SYT8 AC254633.1 ARL13B LOC124901860 ENSG00000253822 PIH1D2 KPNA6

Factor: PDX1 (pancreatic and duodenal homeobox 1)
